Gene set: Glycerophospholipid biosynthetic pathway
Species: Homo sapiens
Database: Harmonizome dataset WikiPathways Pathways 2024
Link: https://www.wikipathways.org/pathways/WP2533.html
Set type: pathway
Association: protein-pathway associations from curated pathways
Measurement: association by literature curation

Genes (30):
AGPS, CDIPT, CDS2, CEPT1, CHKB, CHPT1, CRLS1, GK, GNPAT, GPAM, GPAT2, GPAT3, GPAT4, GPD1, IPMK, LPIN1, LPIN2, MOGAT3, PCYT2, PEMT, PGS1, PI4K2A, PIK3CA, PIK3CB, PIK3CD,
PIK3CG, PIP5K1A, PLA2G2A, PTDSS1, PTPMT1
